Pathway: pyruvate dehydrogenase E1 deficiency pathway
Species: Rattus norvegicus
Database: Rat Genome Database Pathway Ontology annotations
Identifier: PW:0001753
Parent terms: is a pyruvate decarboxylase deficiency pathway
Evidence codes: ISO sequence orthology

Genes annotated directly: ISO from SMPDB (21):
Acaca, Acat1, Acot12, Acss2, Acyp1, Akr1b1, Aldh2, Dlat, Dld, Glo1, Grhpr, Hagh, Ldhd, Mdh1, Me1, Me2, Pc, Pck1, Pdha1, Pdhb, Pklr
